Organism: Mus musculus
Source: MSigDB 2026.2.Mm, GO biological process

Members (549):
Sgo1, Nsfl1c, Rab3a, Gpsm2, Nsl1, Clmn, Rab27a, Calm1, Mrgprb2, Ap1g1, Chmp7, Cep57l1, Zfp207, Sapcd2, Majin, Plekhm1, Tspan4, Mfn2, Bicd1, Ran, Dync1i1, Cadps, Ntn1, Ap3s2, Map1b,
Polr2m, Cluh, Mad1l1, Nrxn1, Tmem106b, Ubb, Akap9, Septin1, Actr3, Pten, Gem, Borcs6, Lmnb1, Gnaq, Unc13a, Kif13a, Bsn, Rab1a, Sun2, Atp9a, Sdad1, Il13ra2, Sdc4, Nherf1, Llgl2,
Tuba1a, Opa1, Ywhaz, Kifc5b, Picalm, Lamtor1, Spire1, Sirt2, Kif22, Syn3, Tsg101, Mos, Grp, Myo5c, Adora3, Nek2, Snap25, Ankfn1, Tfeb, Bicd2, Pibf1, Opn3, Knl1, Rasl2-9, Tcirg1,
Sytl4, Pcdh17, Dynll1, Stxbp2, Ikbkg, Pdzd11, Hdac6, Atp2a1, Tanc2, Kif5a, Steap3, Pclo, Cdc23, Gata2, Chmp6, Flcn, Fcer1a, Lmnb2, Pdcd6ip, Gja1, Rac2, Uvrag, Zw10, Cenpe, Chmp5,
Slit1, Spire2, Trak1, Champ1, Nefh, Hps6, Vps33b, Cdc42bpa, Nlrp5, Cenpv, Bloc1s1, Atp2a2, Bud23, Mei1, Zbed3, Crhr1, Iffo1, Synj2bp, Katnb1, Myo5a, Myo7a, Prkn, Spg11, Tlk2, Cdh3,
Spdya, Ttl, Pax6, Mcph1, Snx4, Trak2, Spice1, Fcer1g, Adora2b, Syt11, Mrgprb1, Hps1, Syne3, Kit, Pex1, Abraxas1, Ltv1, Rab44, Fnbp1l, Hap1, Ap3b2, Map4, Ube2b, Synj1, Tac1,
Khdc3, Nup98, Calm3, Mlph, H3f3c, Pex14, Dnm3, Rab11a, Unc13d, Hook3, Nup62, Gata1, Def8, Rabgef1, Btk, Chmp3, Nr4a3, Snap29, Stxbp1, Dab1, Arhgef2, D6Wsu163e, Dpysl2, Eml4, Eml3,
Spry2, Sun1, Cdk5, Cdca8, Psrc1, Ezr, Itgb1, Cenpc1, Dsn1, Mylk2, Fbxo47, Cep83, Psen1, Armc10, Sybu, Becn1, Mreg, Stx17, Kif16b, Dync1h1, Arf1, Arhgap21, Vamp8, Cnih2, Actr1a,
Syk, Kat2b, Hif1a, Ccdc66, Birc5, Ripor1, Vps33a, Terb1, Dnm2, Cln3, Myo19, Gpr15lg, Cav3, Lrrk2, Kif13b, Golga2, Mfn1, Fam83d, Chmp1b, Eipr1, Pip4p1, Armcx2, Atg14, Cops5, Bltp1,
Atp13a2, Uso1, Kif2b, Syn2, Plk1, Kif18b, Rab11b, Gab2, Ccnb1, Nlgn2, Dnm1, Btbd8, Clasp1, Kif14, Ndel1, Ubxn2b, Hnrnpu, Hmox1, Trim9, Stam, Rb1, Milr1, Abraxas2, Ap1s2, Tacc2,
Atcay, Clnk, Rrs1, Wasl, Zwint, Nde1, Tesk1, Il13, Actn4, Pdzd8, Pdcd10, Syt6, Nmd3, Hhex, Ska1, Kif1b, Madd, Armcx6, Lyn, Chmp2b, Spc25, Sirt1, Pex13, Kif5b, Aurkb,
Nop9, Pmf1, Nusap1, Magi2, Hdac3, Gnai1, Tex14, Kat2a, Ect2, Nudc, Slc4a5, Scn11a, Nup160, Itga4, Brca2, Tspan9, Nlgn3, Fez1, Tbccd1, Bin1, Cd84, Dtnbp1, Ooep, Chga, Syt4,
Ms4a2, Rbm10, Terf1, Rps15, Map1s, Nlgn1, Spag9, Pik3cg, Syt10, Apold1, Kif2c, Unc13b, Myh9, Plec, Pabpc1l, Bcl2l1, Kat5, Shroom2, a, Snap91, Foxf1, Fyco1, Map2k1, Pafah1b1, Ap3b1,
Bhlha15, Lin7c, Cfl1, Spast, Ehbp1l1, Chmp2a, Ighe, P2rx7, Vps4a, Nectin2, Nuf2, Myo1a, Tmem201, Calm2, Bub3, Limk2, Tmem230, Syne1, Ctnnb1, Numa1, Spag5, Map6, Mlh1, Zfyve27, Ankrd53,
Ighm, Aspm, Lamp1, Ogt, Riok2, Nlrp4f, Snap23, Tle6, Rab7, Inppl1, Ppfia2, Prkcz, Ptk2, Trim46, Kif5c, Rab17, Bloc1s3, Bloc1s4, Wasf1, Ska2, Rad21l, Hsbp1, Syne2, Tor1a, Rhot2,
Ska3, Xpo1, Mtm1, Slc18a2, Lin7b, Knstrn, Mis12, Stk11, Terb2, Cep57, Bloc1s5, Mrgprx2, Rnf167, Cenpf, Map2, Chmp4c, Fam98a, Pld2, Arhgap33os, Mul1, Pdpk1, Dynlt1b, Cenpa, Spry1, Pkhd1,
Dctn2, Llgl1, Dctn1, Lsg1, Incenp, Hgs, Kif1c, Ap3m2, Kifc1, Sphk2, Arcn1, Eif6, Sdcbp, Kpnb1, Snhg15, Enkd1, Spo11, 1700009N14Rik, Wapl, Cenpq, Actr1b, Cul3, Asb7, Kif1a, Npm1,
Ctbp1, Myrip, Snf8, Meioc, Smpd3, Mgarp, Rims1, Bloc1s6, Armcx1, Spout1, Rab24, Cdk9, Nup88, Cbl, Ccdc186, Racgap1, Bicdl1, Vps4b, Pinx1, Cdc42, Cd300a, Seh1l, Scrib, Tacc3, Mecp2,
Myo5b, Gpsm1, Trim58, Trappc12, Kif18a, Spdl1, Borcs5, Armc1, Apc, Rcc2, Rhot1, Myo1c, Klc2, Mapt, Tacc1, Tpgs1, Cadps2, Ttk, Fgr, Chmp1a, Nefl, Rab3gap1, Crocc, Clasp2, Il4ra,
Kifc2, Msto1, Mad2l1, Snapin, Bicdl2, Actr2, Atm, Gpr143, Fgf10, Bccip, Unc13c, Syn1, Cdt1, Kifbp, Fgfr2, Baiap3, Dlg1, Rab34, Ap3m1, Pla2g3, Agtpbp1, Lin7a, Slc2a4, Copg1, Cep63,
Brat1, Stk25, Cdk5rap2, Kash5, Syndig1, Bloc1s2, Pcm1, Sdc1, Vmp1, Xrcc4, Cep120, Tcf7l2, Fes, Dmd, Ap3d1, Agbl4, Arl8b, Mapre1, Dnm1l, Borcs7, Misp, Pkd1, Mark1, Fhod1, Cdh2,
Snca, Fmn2, Plin5, Dock7, Actr10, Mapk8, Plekhm2, Ndc80, Il4, Htt, Ap3s1, Epcip, Myh10, F8a, Lmna, Armcx3, Kxd1, Cdk1, Borcs8, Kif28, Rasgrp1, Stxbp3, Spc24, Uchl1

Set: GOBP_ORGANELLE_LOCALIZATION
organelle localization
Exact source: GO:0051640
